# NHLH2 (nescient helix-loop-helix 2)

Organism: Homo sapiens
Source: ChEA3 tissue library, muscle
Content: genes co-expressed with the factor in samples of this tissue

Co-expressed genes (300):
BEND4 HMX1 ZIC3 PRSS16 PLAC1 FOXI3 RAB6D ZIC2 GAD1 CNPY1 DMBX1 ZIC5 MYT1 MAGEB18 ANKRD34B SFTA3 RP5-862P8.2 LMX1B CALCB RADX HOXD11 HOXD10 KRT222 DMC1 HOXD13
MAPK8IP2 RBM11 MYO3A CDT1 BARHL2 RP11-746P2.3 FANCD2 CRYGD FOXA3 DHRS2 CDC7 NKX1-2 MAP7D2 HOXB13 FOXG1 NKX2-8 RPS2 DSG2 CDX2 PAX9 EXO1 CKMT1B ATP12A HOXB8 SPDYC
GNG4 SEPTIN3 BLM TOMM20 HNRNPA1 E2F2 MNX1 SCML2 HAUS6 H1-0 TUBBP5 CBY2 CDC25A RFC5 NUP62CL CKMT1A RPS4X RNF138 GNGT1 PRDM13 HACD3 CSNK1E COL6A4P1 NUDT10 PLCH1
JAKMIP1 GLB1L2 PDX1 FANCI FOXB1 TESMIN NMU BEX5 PCLO EN2 SLITRK5 NKX2-2 BARX2 CCDC178 SYCP2L RAC3 TICRR HOXB9 DTL NKX2-4 RNASEH2A MRE11 FANCA HMX2 NR2E1
MAD2L1 GABRD RAB11FIP4 PMAIP1 FOXC1 H2BW1 DLX4 AGGF1P2 VHL NOL4 LIN28B AP000936.1 MCOLN3 SLAIN1 PYGL DUSP9 HEY1 GINS1 USP1 ZBBX FLT3 RFC3 SMIM45 PHGDH PAK5
MZT1 EVX2 SULT4A1 NKX2-1 CENPH KIF5C MAGEB2 CARMIL3 DHFR UTF1 RHBDL3 CDK1 LBR THOC3 RPL36A GPR63 ZBTB33 NCAPG2 DCLRE1A SNX10 TCOF1 E2F5 EEF1G TEX15 CHRNA7
ASF1B CAMKV CFAP43 RP6-24A23.6 LIG1 GSTM3P1 CLPSL2 KCNQ2 NEMP1 TIMELESS PHF21B CDCA5 RAB6C BARX1 HMGN2 HTR2C ARHGEF39 ALG6 RAD54L RPL4 FHAD1 FIRRM C18orf63 LHX8 HOXA1
PLPPR5 MIS18A ADGRV1 RRM2P3 IRS4 TP73 CCSAP POM121L2 GFI1 NUP133 GTPBP3 COL6A5 SP9 SNRPB RRP1B DIS3 CEP135 MCM4 EDARADD ALX1 TROAP GRID2IP NEK2 RAB6C-AS1 HMGN1
C2orf72 CHEK1 ZNF503 SLC7A3 POU3F2 SYNGR4 NR5A1 SPMIP8 RAD51AP1 RFC2 ESPL1 TUBB2B LRRIQ1 DNAH14 LRRC9 STXBP5L AGBL5 IFT56 RBBP4 CDK2 FOXRED2 CDC6 CHRFAM7A CNOT6 MYBL2
NUP205 ALG10B RUMY1 BRIP1 GPR27 GPRC6A DSG4 GLA ORC6 RAG1 UPF3B PCNA EFNA2 RPL7A BORA RDM1 PSIP1 TP53 CTXN2 FAM89A RP4-791C19.1 KNTC1 RUMY4 FBXO5 PAX2
GRID2 CDCA7 NUSAP1 SVOPL GLO1 XKR7 CDC45 YWHAE GABRG3 ZWINT GPC5 SPIN4 ISM2 SH2D4B ARPIN NUP210 CASP2 GABRB3 RPL8 BRCA1 FANCG TEKT2 KHDRBS1 LRRC37A11P RMI2
SPC25 POLE CELSR3 SMC1B USP33 LHX1 MCM10 SHISA8 EME1 RCN2 GUCY1B2 ERO1B GPR160 ERCC6L DNMT3B HTR1E MAST1 MCM2 ESX1 RPL7L1 GOLGA8CP ONECUT2 RP11-423H2.1 SLC27A2 HOXB6
